Organism: Homo sapiens
Source: NetPath, ConsensusPathDB

Genes (25):
ARRB2 CCNB1 CDK8 CTNNB1 DHH DYRK1A GLI1 GLI2 GLI3 GRK2 HHIP IHH KIF27 KIF7 MED1 MED12 MED23 MED6 PRKACA PTCH1 PTCH2 SMO STK36 SUFU YWHAE

Pathway: Hedgehog
